# vascular endothelial cell response to fluid shear stress

Organism: Mus musculus
Source: Gene Ontology annotations
Aspect: biological process
Evidence codes: IMP mutant phenotype

Any response to fluid shear stress in a vascular endothelial cell.

Genes annotated directly (1):
- Socs5 (suppressor of cytokine signaling 5): involved in, IMP (occurs in blood vessel endothelial cell) PMID:24255059

Identifier: GO:0097699
Synonyms: blood vessel endothelial cell response to fluid shear stress
Parent terms: is a cellular response to fluid shear stress
